Organism: Homo sapiens
Source: GTRD 20.06 (part 2 of 4)
Method: at least one ChIP-seq meta-cluster of the factor in the promoter, -1000 to +100 bp from the transcription start site

Bound genes, continued:
ENSG00000171570, ENSG00000171714, ENSG00000172014, ENSG00000175779, ENSG00000176124, ENSG00000176659, ENSG00000176700, ENSG00000176912, ENSG00000177337, ENSG00000177738, ENSG00000178636, ENSG00000180071, ENSG00000180385, ENSG00000181097, ENSG00000181135, ENSG00000181222, ENSG00000182057, ENSG00000182621, ENSG00000185168, ENSG00000186448, ENSG00000186854, ENSG00000188002, ENSG00000188185, ENSG00000188223, ENSG00000188280,
ENSG00000196301, ENSG00000196605, ENSG00000196741, ENSG00000196951, ENSG00000197536, ENSG00000197912, ENSG00000197943, ENSG00000198948, ENSG00000200084, ENSG00000200966, ENSG00000202360, ENSG00000203321, ENSG00000203363, ENSG00000203441, ENSG00000203497, ENSG00000203709, ENSG00000203761, ENSG00000203804, ENSG00000204003, ENSG00000204060, ENSG00000204709, ENSG00000204860, ENSG00000205424, ENSG00000205464, ENSG00000205534,
ENSG00000205579, ENSG00000205794, ENSG00000206145, ENSG00000206828, ENSG00000211643, ENSG00000211682, ENSG00000212127, ENSG00000212978, ENSG00000213160, ENSG00000213204, ENSG00000213228, ENSG00000213297, ENSG00000213888, ENSG00000213904, ENSG00000214106, ENSG00000214121, ENSG00000214141, ENSG00000214145, ENSG00000214189, ENSG00000214439, ENSG00000214534, ENSG00000214546, ENSG00000214559, ENSG00000214593, ENSG00000214646,
ENSG00000214796, ENSG00000214973, ENSG00000215067, ENSG00000215146, ENSG00000215154, ENSG00000215177, ENSG00000215478, ENSG00000215483, ENSG00000215790, ENSG00000215812, ENSG00000215878, ENSG00000216775, ENSG00000217746, ENSG00000217801, ENSG00000217862, ENSG00000220412, ENSG00000223282, ENSG00000223398, ENSG00000223403, ENSG00000223475, ENSG00000223478, ENSG00000223635, ENSG00000223653, ENSG00000223725, ENSG00000223734,
ENSG00000223745, ENSG00000223768, ENSG00000223791, ENSG00000223797, ENSG00000223799, ENSG00000224043, ENSG00000224086, ENSG00000224093, ENSG00000224128, ENSG00000224157, ENSG00000224187, ENSG00000224238, ENSG00000224277, ENSG00000224311, ENSG00000224321, ENSG00000224358, ENSG00000224412, ENSG00000224416, ENSG00000224535, ENSG00000224616, ENSG00000224647, ENSG00000224671, ENSG00000224896, ENSG00000224897, ENSG00000225039,
ENSG00000225098, ENSG00000225205, ENSG00000225386, ENSG00000225446, ENSG00000225506, ENSG00000225511, ENSG00000225720, ENSG00000225813, ENSG00000225938, ENSG00000225969, ENSG00000225975, ENSG00000225978, ENSG00000225979, ENSG00000226200, ENSG00000226239, ENSG00000226314, ENSG00000226386, ENSG00000226419, ENSG00000226659, ENSG00000226668, ENSG00000226756, ENSG00000226803, ENSG00000226820, ENSG00000226853, ENSG00000226856,
ENSG00000226864, ENSG00000226912, ENSG00000227036, ENSG00000227038, ENSG00000227110, ENSG00000227370, ENSG00000227482, ENSG00000227492, ENSG00000227495, ENSG00000227508, ENSG00000227540, ENSG00000227671, ENSG00000227706, ENSG00000227710, ENSG00000227755, ENSG00000227790, ENSG00000227857, ENSG00000227946, ENSG00000228007, ENSG00000228015, ENSG00000228043, ENSG00000228154, ENSG00000228161, ENSG00000228175, ENSG00000228201,
ENSG00000228242, ENSG00000228265, ENSG00000228274, ENSG00000228288, ENSG00000228293, ENSG00000228312, ENSG00000228327, ENSG00000228393, ENSG00000228404, ENSG00000228432, ENSG00000228481, ENSG00000228512, ENSG00000228709, ENSG00000228737, ENSG00000228757, ENSG00000228782, ENSG00000228791, ENSG00000228801, ENSG00000228814, ENSG00000228839, ENSG00000228933, ENSG00000229204, ENSG00000229273, ENSG00000229291, ENSG00000229388,
ENSG00000229462, ENSG00000229473, ENSG00000229498, ENSG00000229539, ENSG00000229559, ENSG00000229582, ENSG00000229666, ENSG00000229758, ENSG00000229766, ENSG00000229782, ENSG00000229931, ENSG00000229947, ENSG00000229970, ENSG00000229989, ENSG00000230091, ENSG00000230138, ENSG00000230140, ENSG00000230155, ENSG00000230161, ENSG00000230185, ENSG00000230216, ENSG00000230385, ENSG00000230515, ENSG00000230530, ENSG00000230555,
ENSG00000230658, ENSG00000230690, ENSG00000230731, ENSG00000230866, ENSG00000231154, ENSG00000231160, ENSG00000231188, ENSG00000231207, ENSG00000231294, ENSG00000231304, ENSG00000231362, ENSG00000231398, ENSG00000231441, ENSG00000231466, ENSG00000231544, ENSG00000231707, ENSG00000231728, ENSG00000231770, ENSG00000231793, ENSG00000231802, ENSG00000231840, ENSG00000231856, ENSG00000231881, ENSG00000232065, ENSG00000232098,
ENSG00000232104, ENSG00000232298, ENSG00000232352, ENSG00000232354, ENSG00000232412, ENSG00000232422, ENSG00000232455, ENSG00000232603, ENSG00000232725, ENSG00000233018, ENSG00000233108, ENSG00000233246, ENSG00000233396, ENSG00000233410, ENSG00000233456, ENSG00000233487, ENSG00000233492, ENSG00000233509, ENSG00000233529, ENSG00000233547, ENSG00000233639, ENSG00000233672, ENSG00000233720, ENSG00000233723, ENSG00000233797,
ENSG00000233806, ENSG00000233825, ENSG00000233836, ENSG00000233871, ENSG00000233937, ENSG00000233975, ENSG00000234062, ENSG00000234076, ENSG00000234233, ENSG00000234281, ENSG00000234457, ENSG00000234568, ENSG00000234688, ENSG00000234690, ENSG00000234784, ENSG00000234816, ENSG00000234928, ENSG00000235042, ENSG00000235159, ENSG00000235361, ENSG00000235371, ENSG00000235513, ENSG00000235790, ENSG00000235888, ENSG00000235944,
ENSG00000235994, ENSG00000236008, ENSG00000236021, ENSG00000236333, ENSG00000236352, ENSG00000236519, ENSG00000236527, ENSG00000236617, ENSG00000236677, ENSG00000236834, ENSG00000236869, ENSG00000237004, ENSG00000237054, ENSG00000237092, ENSG00000237166, ENSG00000237276, ENSG00000237352, ENSG00000237436, ENSG00000237557, ENSG00000237753, ENSG00000237797, ENSG00000237885, ENSG00000237945, ENSG00000237947, ENSG00000238045,
ENSG00000238132, ENSG00000238164, ENSG00000238221, ENSG00000239332, ENSG00000239523, ENSG00000239569, ENSG00000239828, ENSG00000239911, ENSG00000239944, ENSG00000239969, ENSG00000239985, ENSG00000240050, ENSG00000240216, ENSG00000240790, ENSG00000240875, ENSG00000241057, ENSG00000241641, ENSG00000241690, ENSG00000241859, ENSG00000242073, ENSG00000242242, ENSG00000242337, ENSG00000243016, ENSG00000243024, ENSG00000243044,
ENSG00000243295, ENSG00000243501, ENSG00000243696, ENSG00000244239, ENSG00000244286, ENSG00000244513, ENSG00000244619, ENSG00000244627, ENSG00000244879, ENSG00000245059, ENSG00000245112, ENSG00000245281, ENSG00000245322, ENSG00000245385, ENSG00000245526, ENSG00000245552, ENSG00000245694, ENSG00000245750, ENSG00000245768, ENSG00000245904, ENSG00000246250, ENSG00000246263, ENSG00000246283, ENSG00000246323, ENSG00000246334,
ENSG00000246560, ENSG00000246898, ENSG00000247199, ENSG00000247317, ENSG00000247373, ENSG00000248092, ENSG00000248121, ENSG00000248161, ENSG00000248503, ENSG00000248693, ENSG00000248925, ENSG00000248993, ENSG00000249069, ENSG00000249112, ENSG00000249240, ENSG00000249352, ENSG00000249372, ENSG00000249494, ENSG00000249572, ENSG00000249673, ENSG00000249740, ENSG00000249773, ENSG00000249846, ENSG00000249881, ENSG00000249898,
ENSG00000250115, ENSG00000250222, ENSG00000250264, ENSG00000250299, ENSG00000250322, ENSG00000250344, ENSG00000250349, ENSG00000250362, ENSG00000250400, ENSG00000250403, ENSG00000250523, ENSG00000250564, ENSG00000250644, ENSG00000250654, ENSG00000250848, ENSG00000250900, ENSG00000250938, ENSG00000250971, ENSG00000251131, ENSG00000251161, ENSG00000251171, ENSG00000251301, ENSG00000251396, ENSG00000251450, ENSG00000251516,
ENSG00000251537, ENSG00000252139, ENSG00000252211, ENSG00000252410, ENSG00000252839, ENSG00000253079, ENSG00000253120, ENSG00000253133, ENSG00000253186, ENSG00000253227, ENSG00000253261, ENSG00000253320, ENSG00000253396, ENSG00000253410, ENSG00000253549, ENSG00000253552, ENSG00000253603, ENSG00000253653, ENSG00000253669, ENSG00000253720, ENSG00000253771, ENSG00000253820, ENSG00000253852, ENSG00000253853, ENSG00000253917,
ENSG00000253981, ENSG00000254091, ENSG00000254100, ENSG00000254294, ENSG00000254333, ENSG00000254348, ENSG00000254363, ENSG00000254483, ENSG00000254536, ENSG00000254635, ENSG00000254678, ENSG00000254687, ENSG00000254692, ENSG00000254699, ENSG00000254732, ENSG00000254860, ENSG00000254887, ENSG00000254906, ENSG00000255045, ENSG00000255073, ENSG00000255093, ENSG00000255104, ENSG00000255139, ENSG00000255144, ENSG00000255145,
ENSG00000255234, ENSG00000255267, ENSG00000255292, ENSG00000255326, ENSG00000255339, ENSG00000255354, ENSG00000255427, ENSG00000255432, ENSG00000255439, ENSG00000255507, ENSG00000255533, ENSG00000255568, ENSG00000255730, ENSG00000255872, ENSG00000255966, ENSG00000255992, ENSG00000256028, ENSG00000256100, ENSG00000256155, ENSG00000256196, ENSG00000256206, ENSG00000256377, ENSG00000256407, ENSG00000256591, ENSG00000256594,
ENSG00000256646, ENSG00000256825, ENSG00000256861, ENSG00000257052, ENSG00000257135, ENSG00000257137, ENSG00000257221, ENSG00000257252, ENSG00000257275, ENSG00000257327, ENSG00000257336, ENSG00000257355, ENSG00000257433, ENSG00000257514, ENSG00000257666, ENSG00000257767, ENSG00000257808, ENSG00000257839, ENSG00000257921, ENSG00000257953, ENSG00000258017, ENSG00000258048, ENSG00000258101, ENSG00000258230, ENSG00000258256,
ENSG00000258311, ENSG00000258325, ENSG00000258373, ENSG00000258404, ENSG00000258457, ENSG00000258465, ENSG00000258538, ENSG00000258623, ENSG00000258633, ENSG00000258653, ENSG00000258655, ENSG00000258668, ENSG00000258677, ENSG00000258691, ENSG00000258704, ENSG00000258741, ENSG00000258748, ENSG00000258777, ENSG00000258790, ENSG00000258881, ENSG00000258999, ENSG00000259003, ENSG00000259054, ENSG00000259060, ENSG00000259080,
ENSG00000259088, ENSG00000259096, ENSG00000259132, ENSG00000259161, ENSG00000259171, ENSG00000259235, ENSG00000259273, ENSG00000259316, ENSG00000259319, ENSG00000259337, ENSG00000259347, ENSG00000259349, ENSG00000259424, ENSG00000259505, ENSG00000259521, ENSG00000259522, ENSG00000259577, ENSG00000259595, ENSG00000259635, ENSG00000259685, ENSG00000259687, ENSG00000259784, ENSG00000259786, ENSG00000259788, ENSG00000259826,
ENSG00000259827, ENSG00000259863, ENSG00000259943, ENSG00000259953, ENSG00000260007, ENSG00000260018, ENSG00000260057, ENSG00000260101, ENSG00000260103, ENSG00000260148, ENSG00000260170, ENSG00000260209, ENSG00000260219, ENSG00000260233, ENSG00000260274, ENSG00000260285, ENSG00000260342, ENSG00000260352, ENSG00000260430, ENSG00000260479, ENSG00000260493, ENSG00000260498, ENSG00000260519, ENSG00000260526, ENSG00000260565,
ENSG00000260650, ENSG00000260657, ENSG00000260669, ENSG00000260735, ENSG00000260774, ENSG00000260778, ENSG00000260803, ENSG00000260806, ENSG00000260828, ENSG00000260851, ENSG00000260927, ENSG00000260992, ENSG00000261029, ENSG00000261067, ENSG00000261202, ENSG00000261348, ENSG00000261416, ENSG00000261423, ENSG00000261427, ENSG00000261459, ENSG00000261487, ENSG00000261496, ENSG00000261575, ENSG00000261645, ENSG00000261793,
ENSG00000261886, ENSG00000262099, ENSG00000262420, ENSG00000262481, ENSG00000262583, ENSG00000262633, ENSG00000262728, ENSG00000262810, ENSG00000262879, ENSG00000263020, ENSG00000263154, ENSG00000263212, ENSG00000263709, ENSG00000263809, ENSG00000263884, ENSG00000263934, ENSG00000264148, ENSG00000264187, ENSG00000264538, ENSG00000264545, ENSG00000264772, ENSG00000265008, ENSG00000265028, ENSG00000265342, ENSG00000265451,
ENSG00000265690, ENSG00000265888, ENSG00000265916, ENSG00000266101, ENSG00000266302, ENSG00000266824, ENSG00000266865, ENSG00000266913, ENSG00000266929, ENSG00000266989, ENSG00000267001, ENSG00000267002, ENSG00000267022, ENSG00000267047, ENSG00000267059, ENSG00000267082, ENSG00000267120, ENSG00000267125, ENSG00000267140, ENSG00000267144, ENSG00000267146, ENSG00000267174, ENSG00000267228, ENSG00000267239, ENSG00000267299,
ENSG00000267321, ENSG00000267322, ENSG00000267325, ENSG00000267340, ENSG00000267360, ENSG00000267375, ENSG00000267422, ENSG00000267432, ENSG00000267475, ENSG00000267487, ENSG00000267519, ENSG00000267532, ENSG00000267552, ENSG00000267581, ENSG00000267583, ENSG00000267653, ENSG00000267654, ENSG00000267656, ENSG00000267676, ENSG00000267717, ENSG00000267751, ENSG00000267827, ENSG00000267852, ENSG00000267952, ENSG00000267986,
ENSG00000268061, ENSG00000268107, ENSG00000268186, ENSG00000268364, ENSG00000268510, ENSG00000268744, ENSG00000268750, ENSG00000268804, ENSG00000268858, ENSG00000268870, ENSG00000268889, ENSG00000269026, ENSG00000269038, ENSG00000269054, ENSG00000269107, ENSG00000269110, ENSG00000269181, ENSG00000269243, ENSG00000269307, ENSG00000269388, ENSG00000269476, ENSG00000269514, ENSG00000269755, ENSG00000269921, ENSG00000269954,
ENSG00000269961, ENSG00000270024, ENSG00000270069, ENSG00000270149, ENSG00000270177, ENSG00000270316, ENSG00000270332, ENSG00000270562, ENSG00000270593, ENSG00000270673, ENSG00000270689, ENSG00000270775, ENSG00000270876, ENSG00000271002, ENSG00000271040, ENSG00000271048, ENSG00000271109, ENSG00000271361, ENSG00000271474, ENSG00000271538, ENSG00000271569, ENSG00000271680, ENSG00000271741, ENSG00000271784, ENSG00000271849,
ENSG00000271853, ENSG00000271855, ENSG00000271918, ENSG00000271949, ENSG00000272057, ENSG00000272086, ENSG00000272104, ENSG00000272139, ENSG00000272145, ENSG00000272146, ENSG00000272162, ENSG00000272192, ENSG00000272205, ENSG00000272250, ENSG00000272269, ENSG00000272273, ENSG00000272277, ENSG00000272384, ENSG00000272410, ENSG00000272455, ENSG00000272459, ENSG00000272502, ENSG00000272523, ENSG00000272524, ENSG00000272562,
ENSG00000272617, ENSG00000272639, ENSG00000272663, ENSG00000272677, ENSG00000272679, ENSG00000272721, ENSG00000272741, ENSG00000272752, ENSG00000272762, ENSG00000272772, ENSG00000272822, ENSG00000272834, ENSG00000272869, ENSG00000272888, ENSG00000272896, ENSG00000272931, ENSG00000272933, ENSG00000272969, ENSG00000272980, ENSG00000273004, ENSG00000273015, ENSG00000273046, ENSG00000273047, ENSG00000273062, ENSG00000273084,
ENSG00000273155, ENSG00000273184, ENSG00000273189, ENSG00000273217, ENSG00000273249, ENSG00000273297, ENSG00000273299, ENSG00000273345, ENSG00000273537, ENSG00000273571, ENSG00000273596, ENSG00000273654, ENSG00000273812, ENSG00000274075, ENSG00000274259, ENSG00000274322, ENSG00000274396, ENSG00000274605, ENSG00000274655, ENSG00000274760, ENSG00000274864, ENSG00000274915, ENSG00000274922, ENSG00000275011, ENSG00000275017,
ENSG00000275038, ENSG00000275294, ENSG00000275613, ENSG00000275645, ENSG00000275942, ENSG00000276089, ENSG00000276116, ENSG00000276206, ENSG00000276302, ENSG00000276664, ENSG00000276706, ENSG00000276718, ENSG00000276991, ENSG00000277072, ENSG00000277108, ENSG00000277142, ENSG00000277444, ENSG00000277460, ENSG00000277496, ENSG00000277511, ENSG00000277583, ENSG00000277602, ENSG00000277694, ENSG00000277782, ENSG00000277922,
ENSG00000277941, ENSG00000278020, ENSG00000278039, ENSG00000278041, ENSG00000278104, ENSG00000278144, ENSG00000278852, ENSG00000278863, ENSG00000278952, ENSG00000278963, ENSG00000278966, ENSG00000278993, ENSG00000279023, ENSG00000279035, ENSG00000279086, ENSG00000279119, ENSG00000279128, ENSG00000279152, ENSG00000279155, ENSG00000279157, ENSG00000279198, ENSG00000279212, ENSG00000279227, ENSG00000279257, ENSG00000279281,
ENSG00000279300, ENSG00000279306, ENSG00000279314, ENSG00000279329, ENSG00000279362, ENSG00000279407, ENSG00000279412, ENSG00000279430, ENSG00000279431, ENSG00000279459, ENSG00000279539, ENSG00000279581, ENSG00000279584, ENSG00000279599, ENSG00000279601, ENSG00000279602, ENSG00000279610, ENSG00000279620, ENSG00000279673, ENSG00000279689, ENSG00000279692, ENSG00000279742, ENSG00000279753, ENSG00000279775, ENSG00000279799,
ENSG00000279803, ENSG00000279840, ENSG00000279865, ENSG00000279884, ENSG00000279886, ENSG00000279901, ENSG00000279939, ENSG00000279942, ENSG00000279946, ENSG00000279992, ENSG00000280014, ENSG00000280050, ENSG00000280053, ENSG00000280122, ENSG00000280132, ENSG00000280155, ENSG00000280161, ENSG00000280177, ENSG00000280178, ENSG00000280187, ENSG00000280194, ENSG00000280211, ENSG00000280233, ENSG00000280277, ENSG00000280303,
ENSG00000280320, ENSG00000280331, ENSG00000280367, ENSG00000280401, ENSG00000280419, ENSG00000280426, ENSG00000280530, ENSG00000280603, ENSG00000280607, ENSG00000280671, ENSG00000280734, ENSG00000280778, ENSG00000280852, ENSG00000280893, ENSG00000280968, ENSG00000280987, ENSG00000281126, ENSG00000281501, ENSG00000282278, ENSG00000282836, ENSG00000282885, ENSG00000282996, ENSG00000283143, ENSG00000283147, ENSG00000283201,
ENSG00000283224, ENSG00000283233, ENSG00000283234, ENSG00000283321, ENSG00000283352, ENSG00000283485, ENSG00000283515, ENSG00000283549, ENSG00000283563, ENSG00000283580, ENSG00000283635, ENTPD1-AS1, ENTPD2, ENTPD3-AS1, ENTPD6, ENTREP2, ENTREP3, ENY2, EOGT, EOLA1, EOLA1-DT, EOLA2, EOLA2-DT, EP300, EP300-AS1,
EP400, EPAS1, EPB41, EPB41L5, EPC1, EPC2, EPCAM, EPCIP-AS1, EPDR1, EPHA3, EPHA4, EPHB4, EPHX1, EPHX2, EPHX3, EPM2A, EPM2A-DT, EPM2AIP1, EPN2-AS1, EPO, EPOP, EPOR, EPRS1, EPS15-AS1, EPS15L1,
EPS8, EPS8L2, EPSTI1, ERAL1, ERAP1, ERBB2, ERBB4, ERBIN, ERC1, ERCC1, ERCC6L, ERCC6L2, ERCC6L2-AS1, ERF, ERG, ERG28, ERGIC1, ERGIC3, ERI2, ERICH6, ERICH6-AS1, ERLEC1, ERLIN1, ERLIN2, ERMAP,
ERMARD, ERO1A, ERP44, ERVH48-1, ERVK3-1, ESAM, ESD, ESF1, ESPN, ESPNL, ESR1, ESR2, ESRP2, ESRRA, ESS2, ESYT1, ESYT2, ETFA, ETFB, ETFDH, ETHE1, ETS1, ETS2, ETV1, ETV3,
ETV5, ETV6, EVI2A, EVI2B, EVI5, EVI5L, EVL, EVPLL, EWSAT1, EXD3, EXOC1, EXOC3, EXOC4, EXOC5, EXOC7, EXOG, EXOSC1, EXOSC10, EXOSC3, EXOSC5, EXOSC6, EXOSC7, EXOSC8, EXOSC9, EXTL2,
EXTL3, EXTL3-AS1, EYA1, EYA3, EYA4, EZH1, EZR, F12, F2RL1, F2RL2, F2RL3, F3, F8, FA2H, FAABTP, FAAP100, FAAP20, FABP5P3, FADS1, FADS2, FADS3, FAF1, FAHD1, FAIM, FALEC,
FAM107B, FAM110A, FAM111A, FAM111B, FAM114A2, FAM117A, FAM117B, FAM120A, FAM120AOS, FAM120B, FAM120C, FAM131A, FAM131B-AS2, FAM135A, FAM135A-AS1, FAM13A, FAM149B1, FAM156A, FAM162A, FAM168A, FAM169A, FAM171B, FAM174B, FAM185A, FAM187A,
FAM193A, FAM193B, FAM20C, FAM215A, FAM216A, FAM217B, FAM219A, FAM220A, FAM221B, FAM227B, FAM228B, FAM229B, FAM234A, FAM234B, FAM240C, FAM3A, FAM3C, FAM41C, FAM43A, FAM76A, FAM76B, FAM78A, FAM81A, FAM86B1, FAM86B3P,
FAM86C1P, FAM86C2P, FAM86DP, FAM86EP, FAM86FP, FAM86GP, FAM86HP, FAM86JP, FAM86KP, FAM88B, FAM89B, FAM8A1, FAN1, FANCA, FANCB, FANCD2, FANCI, FANCL, FANCM, FAR1, FARP1, FARS2-AS2, FAS, FASN, FASTKD1,
FASTKD4, FASTKD5, FAT1, FAT4, FBF1, FBH1, FBLIM1, FBLN7, FBRS, FBRSL1, FBXL12, FBXL13, FBXL14, FBXL15, FBXL17, FBXL19, FBXL19-AS1, FBXL20, FBXL3, FBXL5, FBXL6, FBXL8, FBXO11, FBXO15, FBXO21,
FBXO24, FBXO27, FBXO28, FBXO3, FBXO30, FBXO31, FBXO32, FBXO33, FBXO34, FBXO34-AS1, FBXO36, FBXO38, FBXO4, FBXO46, FBXO48, FBXO5, FBXO6, FBXO7, FBXO9, FBXW11, FBXW2, FBXW7, FBXW8, FCER1G, FCF1,
FCHO1, FCHSD2, FCMR, FCN3, FCRL5, FCSK, FDFT1, FDPS, FDX1, FDXR, FECH, FEM1A, FEM1B, FEM1C, FER1L6-AS1, FERMT1, FERMT3, FERRY3, FES, FEZ2, FGD2, FGD3, FGD4, FGD5-AS1, FGD6,
FGF11, FGF17, FGF21, FGF6, FGF9, FGFBP2, FGFBP3-AS1, FGFR1, FGFR1OP2, FGFR2, FGGY, FGL2, FGR, FH, FHAD1, FHIP1B, FHIT, FHL1P1, FHL3, FHOD3, FIBCD1, FICD, FIG4, FIGN, FIGNL1,
FIP1L1, FIRRE, FIS1, FITM2, FIZ1, FJX1, FKBP10, FKBP11, FKBP14, FKBP15, FKBP1A, FKBP2, FKBP3, FKBP4, FKBP5, FKBP7, FKBP8, FKBP9, FKRP, FLCN, FLI1, FLJ33534, FLJ38576, FLJ46284, FLOT1,
FLRT3, FLT3, FLT3LG, FLYWCH1, FLYWCH2, FMC1, FMC1-LUC7L2, FMN1, FMO4, FMO5, FMR1-AS1, FN3KRP, FNBP1, FNBP4, FNDC1, FNDC11, FNDC3A, FNDC3B, FNDC4, FNIP1, FNTA, FNTB, FO704657.1, FOCAD, FOSB,
FOSL2, FOXA1, FOXC1, FOXD1, FOXI3, FOXJ2, FOXJ3, FOXK2, FOXL1, FOXL2, FOXL2NB, FOXN2, FOXN3, FOXN3-AS1, FOXO1, FOXO3, FOXO4, FOXP1, FOXP2, FOXP4, FOXP4-AS1, FOXRED1, FOXRED2, FOXS1, FPGS,
FPR1, FPR2, FRA10AC1, FRAS1, FRAT1, FRAT2, FRG1, FRG1-DT, FRMD4B, FRMD6, FRMD8, FRS2, FRS3, FRYL, FSCN1, FSD2, FST, FSTL3, FTCD, FTH1, FTO, FTX, FUBP1, FUBP3, FUNDC1,
FUNDC2, FUS, FUT1, FUT4, FUT8, FUZ, FXR1, FXR2, FXYD2, FXYD3, FXYD5, FXYD7, FYCO1, FYRD1, FYTTD1, FZD1, FZD5, G2E3, G3BP1, G6PC3, G6PD, GAA, GAB1, GAB2, GABARAPL1,
GABBR1, GABBR2, GABPB1, GABPB2, GAD1, GADD45B, GADL1, GALK1, GALK2, GALM, GALNS, GALNT1, GALNT14, GALNT2, GALNT7, GALNT7-DT, GALNT8, GALT, GAN, GANC, GAPDH, GAPVD1, GAR1, GAR1-DT, GAREM1,
GARIN5A, GART, GAS1RR, GAS2, GAS2L1, GAS5, GAS6, GAS7, GATA3, GATA3-AS1, GATA4, GATA5, GATAD1, GATAD2A, GATAD2B, GATB, GATC, GBA1, GBA1LP, GBA2, GBGT1, GBP6, GBX1, GCA, GCAT,
GCC2, GCC2-AS1, GCDH, GCH1, GCHFR, GCLC, GCLM, GCNT1, GCNT2, GDAP1, GDE1, GDF11, GDF15, GDF5, GDF6, GDI2, GEMIN6, GEMIN7, GEMIN8, GEN1, GET1, GFER, GFI1, GFI1B, GFM1,
GFM2, GFOD1, GFOD2, GFPT1, GGA1, GGA2, GGA3, GGCTP1, GGCX, GGH, GGNBP2, GGPS1, GH1, GHET1, GHRL, GID8, GIGYF1, GIGYF2, GIHCG, GIMAP2, GIMAP6, GINS1, GINS2, GINS3, GIPC1,
GIPC2, GIT1, GJA1, GJA3, GK, GKAP1, GLA, GLB1, GLCCI1, GLCE, GLDC, GLE1, GLG1, GLI1, GLI3, GLIPR1, GLIPR1L1, GLIPR1L2, GLIS2, GLIS2-AS1, GLMN, GLO1, GLP2R, GLRX, GLRX2,
GLRX3, GLRX5, GLS, GLT1D1, GLT8D1, GLT8D2, GLUD1, GLUD1P3, GLUL, GLYATL1, GLYATL1-AS1, GLYATL2, GM2A, GMDS, GMDS-DT, GMFB, GMFG, GMIP, GMNN, GMPPA, GMPS, GNA11, GNA13, GNA15, GNA15-DT,
GNAI1, GNAI2, GNAI3, GNAO1, GNAO1-DT, GNAQ, GNAS, GNAT2, GNB2, GNB4, GNB5, GNG12, GNG12-AS1, GNG2, GNG5, GNGT2, GNL1, GNL3L, GNPNAT1, GNS, GOLGA1, GOLGA2, GOLGA3, GOLGA5, GOLIM4,
GOLM2, GOLPH3, GOLT1B, GON4L, GON7, GOPC, GORAB, GORAB-AS1, GORASP1, GORASP2, GOSR1, GOSR2, GOT1, GOT1-DT, GP9, GPANK1, GPAT3, GPATCH11, GPATCH3, GPATCH4, GPATCH8, GPBP1, GPC2, GPC3, GPD2,
GPHN, GPHRA, GPHRB, GPKOW, GPM6B, GPN1, GPN3, GPNMB, GPR107, GPR108, GPR137, GPR137B, GPR137C, GPR141, GPR146, GPR153, GPR155, GPR156, GPR158, GPR162, GPR17, GPR179, GPR180, GPR20, GPR37,
GPR39, GPR63, GPR68, GPRACR, GPRC5C, GPRIN1, GPRIN3, GPSM1, GPSM3, GPT2, GPX1, GPX4, GPX7, GPX8, GRAMD1A, GRAMD1B, GRAMD4, GRAP2, GRB2, GREB1, GREM1, GRHL3, GRHPR, GRID2IP, GRIFIN,
GRIK5, GRIPAP1, GRK1, GRK2, GRK3, GRK3-AS1, GRK4, GRK6, GRM2, GRM4, GRPEL2, GRSF1, GRTP1, GRWD1, GS1-24F4.2, GSAP, GSDMD, GSDME, GSE1, GSG1L2, GSK3A, GSK3B, GSK3B-DT, GSN, GSN-AS1,
GSPT1, GSR, GSTA4, GSTCD, GSTK1, GSTM2, GSTM4, GSTO1, GSTO2, GSTP1, GSTZ1, GTF2A2, GTF2E1, GTF2E2, GTF2F2, GTF2H2C, GTF2H4, GTF2H5, GTF2I, GTF2IRD1, GTF2IRD2B, GTF2IRD2P1, GTF3A, GTF3C2, GTF3C2-AS2,
GTF3C3, GTF3C4, GTF3C5, GTF3C6, GTPBP1, GTPBP2, GTPBP3, GTPBP8, GTSE1, GTSE1-DT, GUCD1, GUK1, GUSBP1, GVQW3, GXYLT1, GYG1, GYPC, GYS1, GZF1, GZMA, GZMK, GZMOP, H1-10, H1-3, H1-4,
H1-9P, H2AC11, H2AC13, H2AC14, H2AC15, H2AC4, H2AC9P, H2AX, H2AZ2, H2AZ2-DT, H2BC11, H2BC12, H2BC14, H2BC18, H2BC21, H2BC4, H2BC5, H3-3A, H3-3B, H3C1, H3C11, H3C6, H3C9P, H4C1, H4C11,
H4C12, H4C13, H4C16, H4C2, H4C4, H4C8, H6PD, HACD1, HACD2, HACL1, HACL2, HAGH, HAND2, HAND2-AS1, HAPLN1, HAPSTR1, HAR1B, HARS1, HARS2, HAS2, HAS2-AS1, HAS3, HASPIN, HAUS1, HAUS2,
HAUS4, HAUS6, HAUS7, HAVCR2, HBP1, HBS1L, HCFC1-AS1, HCFC2, HCG18, HCG20, HCG22, HCG25, HCG27, HCN2, HCN3, HCP5, HDAC1, HDAC11, HDAC11-AS1, HDAC3, HDAC4, HDAC5, HDAC7, HDAC8, HDAC9,
HDDC2, HDGF, HDGFL1, HDGFL3, HDHD2, HDHD5-AS1, HDLBP, HEATR1, HEATR5B, HEBP1, HEBP2, HECTD1, HECTD2, HECW1, HEG1, HEIH, HELB, HELLS, HELQ, HELZ, HELZ2, HEMK1, HERC1, HERC2P2, HERC3,
HERC5, HERPUD2, HERPUD2-AS1, HES1, HES2, HES4, HES6, HESX1, HEXB, HEXD, HEXIM1, HEXIM2, HEY2, HEY2-AS1, HFM1, HGS, HGSNAT, HHAT, HHIP, HIBADH, HIBCH, HIC1, HID1, HIF1A, HIF1A-AS3,
HIF1AN, HIF3A, HIGD2B, HIKESHI, HILPDA, HILPDA-AS1, HINT1, HINT2, HINT3, HIP1, HIPK1, HIPK3, HIRA, HISLA, HIST1H3B, HIVEP1, HIVEP2, HJV, HK1, HK2, HLA-A, HLA-B, HLA-C, HLA-DMA, HLA-DMB,
HLA-DOA, HLA-DPA1, HLA-DPB1, HLA-DQA1, HLA-DQB1, HLA-DRA, HLA-DRB1, HLA-F, HLA-H, HLA-L, HLCS, HLTF, HM13-AS1, HMBOX1, HMCES, HMG20A, HMG20B, HMGA1, HMGA2, HMGB1, HMGB2, HMGB3, HMGB3P27, HMGN1, HMGN2,
HMGN4, HMGN5, HMGXB3, HMGXB4, HMOX2, HMX2, HMX3, HNRNPA0, HNRNPA1, HNRNPA2B1, HNRNPA3, HNRNPA3P16, HNRNPAB, HNRNPC, HNRNPD, HNRNPDL, HNRNPF, HNRNPH2, HNRNPK, HNRNPL, HNRNPLL, HNRNPR, HNRNPU, HNRNPUL1, HNRNPUL2,
HNRNPUL2-BSCL2, HOMER1, HOMER2, HOMEZ, HOOK2, HOOK3, HOPX, HORMAD2, HOTAIRM1, HOXA-AS3, HOXA1, HOXA10, HOXA10-AS, HOXA10-HOXA9, HOXA3, HOXA4, HOXA9, HOXB-AS1, HOXB-AS3, HOXB3, HOXB5, HOXB9, HOXC4, HOXC5, HOXD10,
HOXD11, HOXD13, HOXD3, HOXD8, HP1BP3, HPCAL1, HPRT1, HPS1, HPS3, HPS4, HPS6, HPSE, HPX, HR, HRAS, HRC, HRH1, HRH2, HRK, HROB, HS3ST3B1, hsa-mir-423, HSD11B1, HSD11B1L, HSD17B1-AS1,
HSD17B11, HSD17B12, HSD17B14, HSD17B4, HSD17B6, HSD17B7, HSD17B7P2, HSD52, HSDL2, HSF1, HSF4, HSP90AA1, HSP90AB1, HSPA1B, HSPA2, HSPA2-AS1, HSPA5, HSPA5-DT, HSPA9, HSPB1, HSPB6, HSPBAP1, HSPBP1, HSPD1, HSPE1,
HSPE1-MOB4, HSPG2, HSPH1, HTATSF1, HTD2, HTR1A, HTR2A, HTR3A, HTR3B, HTR7P1, HTRA2, HTT, HUS1, HUWE1, HYAL2, HYCC1, HYI, HYI-AS1, HYOU1, IAH1, IBA57, IBA57-DT, IBTK, ICA1, ICAM2,
ICAM4, ICE1, ICE2, ICMT, ICMT-DT, IDE, IDH1, IDH1-AS1, IDH2, IDH3A, IDH3B, IDI1, IDNK, IDS, IER2, IER3, IFFO1, IFI16, IFI30, IFI44, IFI44L, IFI6, IFIH1, IFIT1, IFIT3,
IFITM2, IFITM3, IFNAR1, IFNAR2, IFNG-AS1, IFNGR1, IFNGR2, IFRD1, IFRD2, IFT140, IFT20, IFT27, IFT46, IFT52, IFT54, IFT56, IFT70A, IFT74, IFT74-AS1, IFT80, IFT88, IFTAP, IGDCC3, IGDCC4, IGF1R,
IGF2, IGF2BP1, IGF2BP2, IGF2BP3, IGF2R, IGFBP3, IGFBP6, IGFBP7, IGFL4, IGFLR1, IGHM, IGHV1-45, IGHV2-70, IGHV3-37, IGHV3-53, IGHV3-63, IGHV3-64, IGHV5-78, IGHV7-34-1, IGHVII-43-1, IGKV1-8, IGKV1D-8, IGKV2-28, IGKV2-30, IGKV2D-28

Factor: IKZF3 (IKAROS family zinc finger 3)
